Organism: Homo sapiens
Source: ChEA3, Enrichr query co-occurrence library
Content: the 300 genes that most often appear with the factor in gene lists submitted for enrichment analysis

Co-occurring genes (297):
ZNF28, NCOA3, EGR1, ZNF600, ZNF320, PXDN, GDF15, ZNF83, ZNF845, POLR1G, ZNF701, ZNF611, LCOR, SMIM29, AURKB, ZNF813, CPA4, RGS2, HOOK2, ZNF440, PDPK1, ZNF91, CEMIP2, SERPINB8, DDIT4,
BHLHE40, ADM, AHR, ARRDC3, MLF2, IFIT1, ID1, LRIG1, SGK1, HMOX1, ZNF160, ZNF675, THBS1, ZNF614, VSIG2, ZNF816, MT1X, CTDSP2, SERPINE1, FOS, POPDC1, EFNA2, ATF3, DUSP5, GPRC5A,
GADD45A, ZNF480, GNPDA1, MELTF, ID3, ZNF43, MSMO1, ARHGAP42, ZNF808, ZNF765, SLC2A3, PCDHB16, NDRG1, ZNF254, CXCL8, DKK1, ZNF117, CNTN1, TRAF3, ZNF493, NEURL1, MICB, ZNF107, ZNF350, ID2,
PMAIP1, ZNF136, CCN1, ARRDC4, SLC38A1, ZNF761, CDKN1A, CXCL10, ZNF626, LAMB3, FEM1C, ZNF528, ARL4C, H2AC6, ZNF267, HHAT, JUN, RHOBTB3, IFIT3, IFI6, PRNP, SLC7A11, RRM2, HMGCS1, ZNF426,
H2BC21, PKN1, KLF5, ZNF615, TNFAIP3, ZNF14, IFI44L, SYTL2, SLC7A5, ITGA2, MAFF, HSPA1A, ASNS, NQO1, DDIT3, HIF1A, VCAN, SAMD9, ZNF415, BTG2, PAG1, ZNF260, IRS2, H2BC12, TNFRSF21,
ZNF268, ZNF567, FGFR1, DUSP6, PGF, ZNF100, CCN2, TXNIP, EFNB2, ZNF432, STAT1, EPRS1, SEMA3C, CHEK2, INSIG1, MDM2, TIGAR, BIRC3, DUSP12, ANXA1, MAN1A1, JAG1, FAT1, OSER1, SLC26A2,
ZNF253, CCNE2, PRSS23, IFRD1, GADD45B, NABP1, RIGI, ARHGEF3, SATB1, ZNF708, ZNF680, NUSAP1, UGCG, CAV1, EMP1, BRCA1, LIMA1, OAS1, ISG20, CD44, NIBAN1, POLR1B, FZR1, DUSP4, TSC22D3,
CITED2, PLK2, KLF10, ZNF331, ZNF585B, NR3C1, SLC39A10, TENT5A, IGFBP3, EPSTI1, DLGAP5, SLC16A4, IFITM1, SRCAP, C3, ZNF681, PRKCSH, PLPP6, ISG15, PGM2L1, SMAD7, DPYSL2, GCH1, TP53INP1, H2BC5,
ZNF776, ZNF430, TUFT1, ATP1B1, SKIL, ZNF347, COLEC11, AURKA, MTHFD2, ZFP30, SERPINH1, TXNRD1, PIK3R1, PIGU, TNFSF10, TIPARP, HSPH1, NFAT5, HYAL1, UPP1, H1-2, LMO7, RAB11FIP1, DDR2, SAMHD1,
LAMP3, IER3, BAMBI, GPNMB, PTGS2, GEM, NRIP1, PTP4A1, ITGA6, SOX4, CELSR1, CYP1B1, ZNF85, S100A10, HPSE, ETS1, IRF1, CRIM1, ZNF616, FNBP1L, HOOK1, DDX60, BST2, CDC6, ITGB8,
ADD3, ZNF217, ZNF850, GINS1, GBP3, LGALS13, CRY1, CLU, AMIGO2, CLDN1, ADAMTS1, PLPPR3, SP100, DNAJB4, HSPB8, TOB1, ZNF92, ZNF880, ZNF431, ZNF329, PTP4A3, CCND2, CRISPLD2, AKAP12, SIRT1,
MIER3, KCTD12, MYC, IL1RAP, ZNF551, ZNF529, NR4A2, SEL1L3, MOSPD1, ATP2B1, DSP, SLC38A2, ERAP2, RSRP1, IFI27, ITM2C, ANXA3, CSTB, CPM, CCL2, KRT18, ABCB1

Transcription factor: ZNF468 (zinc finger protein 468)
